Organism: Mus musculus (genes given as human orthologs)
Source: Harmonizome dataset Allen Brain Atlas Adult Mouse Brain Tissue Gene Expression Profiles
Set type: tissue
Association: gene-tissue associations by differential expression of gene across tissues
Measurement: gene expression by in situ hybridization

High expression (718):
CENPH TFAP2E FAM227B LSG1 ZBTB14 BICDL2 CASP6 KAT14 SYDE2 SRSF7 TP73 OR51A7 PDE11A CA1 PRSS37 SLA2 NT5C1B SACK1B OR51F2 LMLN IL36A BIRC3 ITPRIP ZSWIM5 EBNA1BP2
DUSP29 ALDH1B1 SLC40A1 SARS2 HSF2BP DLX6 ZC3H12D ALOX15 AUNIP CCL17 TXNDC2 RXFP2 PTK6 DRD5 HMGXB3 TRIM55 TOP1 PAOX PEX7 NUP205 RING1 CHD9 SEMA3C CATSPER3 RINL
BUB1B RTBDN DDB2 SLC28A3 NEMP2 RGS1 PSAPL1 FOXM1 LTO1 GNGT1 NPEPL1 DEPDC1B IL36R BANF2 TBXA2R LOC101929469 RBPJL PGPEP1L RBM12 RTL1 MB CDCA7 RMDN1 ZIC4 BCAP29
PHKA1 LHX6 TMED1 SMC1A GP1BB H2AZ2 KIF11 HIRIP3 GTF3C6 TBC1D16 AHSG ZFP64 MSX2 CD79B NR2C1 C1orf162 DOCK2 DZIP1L CLRN1 GRID1 PTGS1 BCCIP DNMT3L BRMS1 HEXB
LHFPL4 APOBEC4 TSC2 ZNF217 SORCS3 C1QC IFT70B LRIF1 ZBTB20 TNFSF18 DDX52 GOLGA7 TAL2 CLDN14 TMEM86A MSL3 ALK CD53 FAM53A SOFU1 MYO1A LENG9 FPGS ZNF667 SELENBP1
CDC27 GTSF1L GALR2 PKMYT1 LRRC52 HTR7 LTA4H TICAM1 KLHL5 JMY DDR2 CPLANE2 PAPOLB COP1 PCNP ZNF655 PDS5B UROS SETD1A POLR3B RBM28 NASP FCGBP GSTO1 TAAR5
CHRNA10 ACTRT2 SLFN5 C1orf53 SHKBP1 RBBP9 NLRC5 GPR19 ZNF383 TRIM59 KCTD11 GPANK1 MAP2K3 SLC30A5 PCCA TEX56P TAS2R4 AKAP1 FOXF1 ARMC12 MOB1A ZNF267 CRABP1 CD209 KMT2B
INSYN2A IGF1 DOCK6 NPY2R SELPLG CFAP77 KLK12 SQOR CCR10 SH2D3C CYP17A1 HOXD4 ANKRD45 PDYN ADAMTS5 PDIA6 STAG3 TNFSF14 GPR62 PYROXD2 SPOUT1 LSM10 FGF2 SLF1 ADH5
TNNI1 EZR SLC5A8 PARP2 FDX1 COPG2 CNOT10 IGSF6 SLC2A9 LIPT1 GABRG1 TOX4 KIF17 WFDC9 WNT3A RFC2 DCLRE1C SLC39A2 PIERCE2 ZNF397 C1GALT1C1 GPAT3 C1QA DMRTA1 SLC30A2
MAGOHB MED16 DRC4 FYB2 LYPD3 ZNF205 TIFA NCAPH CLEC4G OOEP IRF8 RPF2 CENPE PEX12 CAPS2 MAGI3 DRD3 WDR74 XPO1 PCDH11X SBK3 PTPN23 MYO15A ZNF483 ADAMTS18
MCCC2 S1PR3 OR6F1 AGER TBC1D32 DOP1A OPRK1 TBL3 CFAP70 DAAM1 CCDC17 FBXO47 DIO3 DMAC1 ATXN10 SRD5A2 SEMA4D ZBTB2 SPINDOC C22orf23 DGAT2 LPCAT1 OCRL HAPLN1 PBX3
FCRL5 GGN PHC1 GPR22 DSCAM SNAI3 CATSPERG SYTL5 EDDM3B PDE1C RNASEL CFTR SPIDR RO60 FNBP4 NOXA1 PPAN C14orf39 RGS9BP GPR87 FGFRL1 WDR11 CHIC2 ZAN DNAI7
PCDH8 PLCD3 RASSF10 YLPM1 OR5A1 CYP4F22 WDCP OR10W1 SPATA16 H2AC15 TEX47 IL1B TMTC2 BRME1 TEX46 PLA2G3 RRAGA FAM120C TCERG1L TLE1 TMX4 EXOSC5 C5AR2 CDH16 MRM3
POU3F2 SYT6 PROM1 CCR6 NRAP TAF1A ROBO1 PUS7 IFT74 ZNF189 ING4 HSPE1 RHCG SNAPC2 GPC3 ARAF MARCHF9 AHRR CRYBB3 TPPP2 SEC61A2 ASB10 ZFAT PTGES BEX4
SLC32A1 KLK9 RBM27 MYG1 TMPRSS3 GPC5 ZNF773 CDX1 PXK CAPN6 TAOK3 TLR8 FMO5 ALDH5A1 ATF7 HYAL4 P2RY12 AK1 MRM2 GUCY2D RAB31 ARHGAP4 TACR3 EXOSC2 CCDC6
DICER1 RNF25 ARHGAP23 CFAP20 PAQR5 SOST C1orf174 NUSAP1 TACR2 INHA CHRM5 PLAUR RGS20 ZNF689 ECEL1 NEU4 CEP68 ARX NKG7 CCDC9B TPGS2 DBR1 RIC8B CCNB3 SPECC1L
GHR HDX CADM1 NCAPG2 ZFHX4 SAPCD2 METTL1 IQCE ZNF446 MME DSC2 CSPG4 HMGB4 CYP4A22 USP39 NEIL2 CSMD3 TCEAL9 NT5DC1 RFC1 TEX10 ZNF25 PAPSS2 GNB4 SET
FCN1 CD38 C19orf38 PHOSPHO2 RXFP3 DNTTIP1 LRTM1 MRGPRD ODAPH ZNF799 ANKAR PPP1R2 GPBP1L1 PCMTD2 RNPEP RGS2 EXOC7 GARIN1B AP4M1 ABCD1 CYP2C18 ZBTB7B AFG1L C4orf46 CDKL3
PAF1 GALR1 ACP7 MST1 SLMAP NDC80 SAA2-SAA4 MEST AMN RBM17 MEGF10 GTF3A EMC8 TCAF1 ARV1 OR1I1 GAD2 TIAL1 PALS1 ASCL1 BPI ITGA2B GADL1 ADARB2 XPA
CHMP1B SLC17A8 DRD1 FILIP1L ZNF250 ADCK1 STRA13 LOC646862 TMPRSS15 OR6N1 EBF2 MRPS7 SOX4 SREK1 PSEN2 PPP1R3A YDJC ZNRF4 OR52B4 IFI16 PPP1R27 ASB7 OR13G1 G3BP2 SYT5
ALX4 MBIP NPL EDN3 CDC42EP4 ARHGAP28 VAT1 PLXNB3 SEMA4B APLN PRP4K BCL11B IBA57 GPR149 C4orf33 NFATC3 IL6 OCM UFL1 CD300LG CLCF1 GOLGA4 ASXL1 FANCL C1orf52
PCDH18 NENF GABRB2 TXNDC5 P3H3 AP5B1 DRAP1 NTS OPN4 VPS13C TRPM5 CD163 HOXC8 NPHP1 GPR83 ZNF444 R3HDML HS2ST1 MRNIP PFKFB1 E2F5 VSIR CHRNA2 GAL RAB27B
CD300C DOCK10 HNRNPM SLC16A3 PIGQ MAN2B1 SYNGR4 BPIFA1 GLT6D1 RPS6KA4 NUDT15 TLX1 CDH2 CCDC148 MYO3B CLEC4M RALBP1 SYT15 NAA16 NTPCR ZSCAN12 NUDT4 GGCX MIS18BP1 ARFGEF2
GBX1 CA11 NDST4 NTAN1 ECSCR LYPD1 FAAP100 CDCA8 MICOS10 ACTN2 ATP11B SIM2 RWDD3 CENPB TMEM160 FAM110A GNAL ERCC4 RAB22A GAD1 TACR1 NXPE4 RPS15 ADORA2A CPSF4
OSMR ZFYVE26 CCT6B CD1D RIMKLB TMEM131L FAM114A2 KCNK4 POLR2C GPR17 SLC1A4 COLEC11 AOPEP GTSF1 SPG21 TATDN3 POLE ZBED3 NPY NTRK1 OSER1 TNFAIP6 RIPK3 TRIAP1 NRP1
SHBG ZNF287 CRH ELFN1 GARIN5B OR13C8 SYT10 KLHL29 FLRT3 TRIM6 MS4A2 NUP35 TSPO GPR6 ANKK1 AAMP ZNF595 PPP1R26 CDC50B OR9A2 LGALS9B ARHGEF9 FBXL4 GGH NR2E1
USP50 SNAPC1 PPP1R37 THOC2 LMBR1 CPB2 GEN1 BMP4 RAB8A SLC6A1 TCF21 PASK MYL6B GJB3 WDR45B CIMIP6 CCR5 KTI12 XPC SSR2 PKD2L2 ITGB1BP1 SLC43A3 CCDC125 PEG10
TMEM91 PTPRG SLC26A5 DCAF13 GET3 AR SLC22A1 SETBP1 SRSF3 HCAR2 SLC26A3 ZFP36 EPM2AIP1 ZFYVE21 PLD4 ADSS2 KCNK18 DRD2 TMTC4 AMBRA1 CCT7 HFM1 OR11L1 DISC1 VCL
PRPF38B TCF3 MID2 UBL4B MOXD1 PDE10A MYL1 PCDHB12 EED P2RY2 MPP7 ALG10 TACC3 CTC1 HOXB8 FBXO21 RGS10 TRIQK

Low expression (639):
CIITA, VGLL4, SLC25A20, MRPL11, HEMK1, TMED6, PLPPR1, USP44, CKMT2, TSLIG1, RBM4B, ENDOV, KLHL42, MCM9, CIMIP4, KDM8, FMO4, FBLN7, NOTUM, STAP2, C2orf76, KCNJ3, MORN5, MSANTD1, RAB43,
PTGIS, ADAM2, PIN1, MEX3A, SPMIP8, SLC30A3, OTC, PPFIA1, TERB1, SLC51B, C1orf56, SLAMF9, CWF19L2, FTH1, IQCK, SPA17, HSD17B14, EIF1AY, SNAP23, TMEM82, LDLRAD3, GLRX2, C12orf42, CD3G, CFAP299,
RBBP4, TADA1, GPRC6A, CXCR2, TCIM, RENBP, GPATCH2, ADAT2, INA, NAA20, CSNK1G3, PIGX, NUFIP2, CBX8, NOL10, SHOX2, WIZ, PEAR1, NUFIP1, SPATA20, TRIML1, ZBTB22, NYAP2, SCRT2, PFN1,
PRDX4, SALL4, TMCO4, PSMC3, POU2F1, CPEB1, HNRNPF, VPS13A, ADAMTS19, SIAH3, DCK, USP36, ZNF420, LSMEM1, TTLL7, KIF1C, ZMIZ1, TMPRSS5, DAB2IP, MAFG, TRIB1, MYADM, MAP2K2, B3GNT7, RAB38,
PAPLN, ELOVL2, KLHL27, C5AR1, CXXC5, CRISP1, ZFP69, C1QTNF9B, NFIB, PGS1, CFLAR, IFNGR2, UBXN11, UBXN1, GRAP2, FOXK1, OTUD6A, RTN4RL2, LAPTM4A, GLIS3, SPMIP3, TMEM216, CACNA1S, UTP14A, IL2RA,
ARHGEF28, KRT8, CRIP3, HAS3, EML4, LARP6, TPCN1, OR4E2, ZBTB10, AP3M1, CD3D, FAAH, GINS4, BRD10, RPS18, TXLNA, TICAM2, GALE, COIL, TUBB1, FBXO5, TAAR2, CRYBG1, ZNF48, BMP6,
NOX1, ARAP2, MPI, ABHD16B, UTP3, HDHD3, LIPK, CCDC42, TMF1, ZC3HAV1L, SLC44A4, ANXA11, ELOC, MINPP1, FAM8A1, PALM2AKAP2, CLEC4F, ZIC2, AARD, CD34, PTPN3, KATNB1, ZIC3, GNPTAB, DUOXA2,
C3, LMOD2, UNC119B, POFUT4, DHPS, STARD10, PCSK2, KRT27, GML, SSNA1, OCSTAMP, MBNL3, CFAP221, KLF11, SNAP29, CLINT1, EPG5, ZNF18, PSENEN, C10orf88, OSM, ADORA2B, TBC1D12, DHX29, MANBA,
MYH3, RAB20, NINL, GOLPH3, ATF5, MBTD1, HSH2D, PELI2, RNF185, CFAP141, KCNU1, UPP1, GAB3, ELL2, SUCNR1, KCNMB2, LIAT1, HECW1, FGF5, FRMPD1, OR3A3, UNC119, RIMS4, CD164L2, GRAMD2A,
MAPK13, C1R, DDX11, ADPRHL1, LEPR, TLE3, SLC38A12, OR8D4, RAB10, PCDHB16, SH3BGRL2, RHOC, TRIM14, THG1L, OXNAD1, CCDC78, TNKS2, SLC27A5, SNRNP25, TMEM106A, LGALS3, SLC43A1, RPP25, CMBL, MAP3K11,
DNAH11, STK35, CA8, CCHCR1, YTHDF1, ACSS3, PLAC1, MEDAG, TM9SF1, RAB33B, IZUMO3, VMP1, B3GAT3, RGS3, UBQLN3, UBXN2A, RASEF, MRPS34, PPP3CC, BCDIN3D, TSPAN12, URB2, ERRFI1, CADM2, TDP2,
TARM1, MTFP1, CDC42BPG, PP2D1, GON4L, YAE1, ID2, EN1, GLI2, C11orf91, NOP10, TMEM52B, TMEM150C, TMEM171, ARHGAP15, PDE6C, ITGA7, KIF13B, DYNLT5, GJA8, PSME3, CLDN18, AFF1, PRKAA2, ARAP1,
PPP1R14D, MET, PCDHGB7, UTF1, PARP10, MBLAC2, SH3TC1, NRN1, ACADM, CDK14, VRTN, SCGB3A1, ZNF565, DARS1, FANCG, TREML1, DAB2, PLEKHG6, RNASEH1, EHMT2, INO80D, MREG, MAN2A1, STARD13, PIGG,
CARMIL2, ATAD2, STK31, TBC1D8B, OR1J1, VNN1, INPP4A, WNT7B, REG1B, SUGT1, RBL2, UGT2B7, MCEMP1, BCL2L11, PKD1L2, WASHC5, RSAD1, A4GALT, OTOP1, CHMP2B, POLR1C, SPOPL, KMO, RBFA, TCF12,
DNAJA1, LIMA1, MRPL43, GLRX3, MATCAP1, ZNF672, CLIC3, COL27A1, CDON, HSD17B7, SCFD1, FXYD3, CLEC12B, TMEM71, ETV6, LPXN, TRMT44, CEP20, RNF41, KCNH7, FAM171A2, NRN1L, REG1A, DDX56, NRAS,
HECTD4, RNF115, COQ9, FBXW5, MIDEAS, RIPK1, GSAP, ELP4, DNASE1L1, MKNK2, SLC35F6, UCHL5, PCDHGB1, CHP2, GLE1, JAGN1, HIF1AN, ADAMTSL4, SLC39A9, NKPD1, SPICE1, RPGRIP1, PRSS45P, CD19, TMEM169,
SACK1E, KRT25, NPVF, PDHX, TRIM28, EPHB4, TMEM60, DCAF4, SULT1B1, MBD2, MAPKAPK2, HELQ, WDR81, ARSA, RALGAPA1, PADI1, CDYL2, WDR25, EFR3A, LRRIQ1, ANKS1A, CHRNE, RPTN, MYO7A, NAPSA,
ROCK1, S100A9, TRAF3IP3, INVS, TMEM139, GATA6, SQLE, TBX10, CENPQ, ZNF638, CD40LG, JUND, TMEM108, MCOLN2, MCM2, VPS18, FBXO27, MBD1, NID2, ARL1, RB1CC1, SRARP, MSMO1, CSNK2B, RHBDL3,
LIG3, NEURL3, MOS, THBS2, VEGFD, ENO1, FSIP1, EPHB3, RUVBL1, APBB2, IRGM, LCP2, PSMD2, CBLN3, CD84, MYL12B, ACADVL, MOB4, SHISA4, NID1, CCL3L3, SLC16A12, C4orf50, QRICH1, SSUH2,
SACK1F, CCDC186, AMDHD1, SYT8, AKR7A2, AOC2, GAS1, ARHGAP42, TDRD9, DSP, RSPO2, CACYBP, SPRY1, MYBPC2, ATP6V1G1, PPARG, CNOT9, CLDN23, DDX4, GLB1, ZNF865, EFR3B, FZD9, PRELP, TERF2,
FAN1, ASGR2, LGI4, POGLUT1, VASH1, DOCK9, SLC3A2, CEP55, RNASEH2B, SEPTIN5, TIE1, ULK1, SNURF, ABRAXAS1, MIER1, FBXO48, ADORA1, OR13D1, LARGE2, APBA1, KCTD21, C7, QTMAN, MTCH2, CLTRN,
GMPPB, NSMCE1, MRPL52, SIAH2, RABGAP1, ATL3, COL5A3, CCDC171, TTBK1, LTBP1, FUNDC1, TPT1, TMEM202, EDEM2, SHC1, PTX4, OTOG, PLAAT3, RTN4IP1, LAMTOR3, DVL3, PKN3, RND3, SAA1, LRWD1,
PARP14, PIP4P2, GRAMD1B, CSTA, BRF1, FBLN5, TMPRSS11F, MGAT3, IPO7, MISP, PAPPA2, SCNN1A, CCDC39, MRPL53, BMP15, LRRFIP1, RB1, ACTC1, ARHGAP9, ALLC, H2BC7, CNTN4, ANGPTL4, NT5DC3, SLC9A4,
DESI2, NME4, POLL, HES2, ADGRA2, CAMSAP1, RACK1, DMRTB1, TBL1XR1, STPG3, SNRNP200, MYF6, LAX1, SALL2, IP6K3, STYK1, CCDC89, MRPL47, CIB3, TAPT1, CAMTA2, HELB, ERGIC1, FNTB, SH2B2,
CTNND1, DUOX1, CEP57, ZBTB26, NIPAL1, DHX37, CDKN2AIP, CISD3, IFNLR1, KPNA2, ZBTB16, PGM2L1, YEATS4, MYD88, REEP4, SYNCRIP, TNFAIP8, ANAPC13, CYP2C8, LRRC34, IDI1, MPDZ, DND1, UPK1A, FBXO42,
ERF, INHBB, USF3, THUMPD2, FAM163A, DENND3, ITM2B, ZMAT2, WWP1, GRM6, SCIN, AASDH, MON1A, MCAT

Set: Bed nuclei of the stria terminalis, anterior division, fusiform nucleus
